abnormal vegetative cell shape
Schizosaccharomyces pombe, PomBase single-locus phenotype annotations

A cell phenotype in which cell shape is altered in the vegetative growth phase of the life cycle.

Identifier: FYPO:0002196
Synonyms: abnormal cell shape during vegetative growth
Parent terms: is a abnormal vegetative cell morphology; is a abnormal cell shape
Child terms with annotated genes: branched vegetative cell (105); curved vegetative cell (123); spheroid vegetative cell (153); stubby vegetative cell (120); lemon-shaped cell (18); tapered vegetative cell (145); pear-shaped vegetative cell (45); vegetative cell, abnormal cell shape, normal cell size (420); viable vegetative cell with abnormal cell shape (758); inviable after spore germination, single or double cell division, abnormal cell shape (27); inviable vegetative cell with abnormal cell shape (824); S-shaped cell (27); bent vegetative cell (18); viable vegetative cell with increased cell diameter (92); increased vegetative cell length (892); spindle-shaped cell (1)
Further genes annotated only to more specific terms: 1576

Genes whose perturbation gives this phenotype (8):
- cwh43 (glycosylceramide biosynthesis protein): cwh43-G753R (amino_acid_mutation, Not assayed or wild type, microscopy) PMID:30072439
- hsk1 (Dbf4(Dfp1)-dependent protein kinase Hsk1): hsk1-89 (amino_acid_mutation, Not assayed or wild type, microscopy) PMID:22024164
- erg6 (sterol 24-C-methyltransferase Erg6): erg6delta (deletion, microscopy) PMID:18310029
- cbf11 (DNA-binding transcription factor, CBF1/Su(H)/LAG-1 family Cbf11): cbf11delta (deletion, microscopy) PMID:19101542
- rps401 (40S ribosomal protein eS4): rps401delta (deletion, microscopy) PMID:25552606
- cdc42 (Rho family GTPase Cdc42): cdc42+ (wild_type, Knockdown, microscopy) PMID:41855172
- yam8 (plasma membrane stretch-activated calcium ion channel Yam8): yam8delta (deletion, microscopy) PMID:11016847
- pkd2 (plasma membrane TRP-like calcium ion channel Pkd2): pkd2+ (wild_type, Knockdown, microscopy) PMID:19543678; pkd2+ (wild_type, Knockdown, cell growth assay) PMID:15537393
